Organism: Homo sapiens
Source: miEAA, miRWalk GO mature

microRNAs (18):
hsa-let-7b-5p hsa-miR-103a-3p hsa-miR-10a-5p hsa-miR-130b-3p hsa-miR-16-5p hsa-miR-17-5p hsa-miR-181b-5p hsa-miR-182-5p hsa-miR-186-5p hsa-miR-192-5p hsa-miR-21-5p hsa-miR-29c-3p hsa-miR-30c-5p hsa-miR-484 hsa-miR-615-3p hsa-miR-93-3p hsa-miR-93-5p hsa-miR-98-5p

microRNA set: GO0042304 regulation of fatty acid biosynthetic process
